GO term: transcription factor AP-1 complex
Species: Canis lupus familiaris
Database: Gene Ontology annotations
Description: A heterodimeric transcription factor complex composed of proteins from the c-Fos, c-Jun, activating transcription factor (ATF) or JDP families. The subunits contain a basic leucine zipper (bZIP) domain that is essential for dimerization and DNA binding. Jun-Fos heterodimers bind preferentially to a heptamer consensus sequence (TPA responsive element (TRE)), whereas Jun-ATF dimers bind the cyclic AMP responsive element (CRE) to regulate transcription of target genes.
Identifier: GO:0035976
Synonyms: Activating protein 1 complex; AP-1 complex; AP1 complex; transcription factor AP1 complex
Parent terms: is a RNA polymerase II transcription regulator complex
Aspect: cellular component
Evidence codes: IEA electronic annotation

Genes annotated directly: part of, IEA (5):
FOS, JUN, JUNB, JUND, NFATC2
